acetyl-CoA C-acyltransferase activity
Canis lupus familiaris, Gene Ontology annotations

Catalysis of the reaction: acyl-CoA + acetyl-CoA = CoA + 3-oxoacyl-CoA.

Identifier: GO:0003988
Synonyms: 2-keto-acyl thiolase activity; 3-ketoacyl coenzyme A thiolase activity; 3-ketoacyl-CoA thiolase activity; 3-ketothiolase activity; acetoacetyl-CoA beta-ketothiolase activity; acetyl-CoA acyltransferase activity
Parent terms: is a acyltransferase activity, transferring groups other than amino-acyl groups
Child terms with annotated genes: acetyl-CoA C-acetyltransferase activity (6)
Aspect: molecular function
Evidence codes: IBA biological aspect of ancestor; IEA electronic annotation

Genes annotated directly (1):
- ACAA1 (acetyl-CoA acyltransferase 1): enables, IEA; IBA

Genes annotated directly: enables, IEA (4):
ACAA2 HADHB LOC481043 SCP2

Further genes annotated to more specific terms (2):
ACAT2, ACAT1
